negative regulation of vascular endothelial growth factor signaling pathway
Canis lupus familiaris, Gene Ontology annotations

Any process that stops, prevents or reduces the frequency, rate or extent of vascular endothelial growth factor signaling pathway.

Identifier: GO:1900747
Synonyms: down regulation of vascular endothelial growth factor signaling pathway; down regulation of vascular endothelial growth factor signalling pathway; down regulation of VEGF signaling; down regulation of VEGF-activated signaling pathway; down-regulation of vascular endothelial growth factor signaling pathway; down-regulation of vascular endothelial growth factor signalling pathway
Parent terms: is a negative regulation of signal transduction; is a regulation of vascular endothelial growth factor signaling pathway; is a negative regulation of cellular response to vascular endothelial growth factor stimulus
Regulates: negatively regulates vascular endothelial growth factor signaling pathway
Aspect: biological process
Evidence codes: IEA electronic annotation

Genes annotated directly: involved in, IEA (5):
- DAB2IP (DAB2 interacting protein)
- ANGPT1 (angiopoietin 1)
- CADM4 (cell adhesion molecule 4)
- EMILIN1 (elastin microfibril interfacer 1)
- PIK3CB (phosphatidylinositol-4,5-bisphosphate 3-kinase catalytic subunit beta)
